pseudohypoparathyroidism type 1A
Homo sapiens, GenCC gene-disease validity submissions

Identifier: MONDO:0007078

Genes (1):
- GNAS (GNAS complex locus): definitive (autosomal dominant, Ambry Genetics); strong (autosomal dominant, Genomics England PanelApp); strong (autosomal dominant, Labcorp Genetics (formerly Invitae)) PMID:21488135 PMID:23281139; supportive (autosomal dominant, Orphanet)
